GO term: xylan biosynthetic process
Species: Arabidopsis thaliana
Database: Gene Ontology annotations
Description: The chemical reactions and pathways resulting in the formation of xylan, a polymer containing a beta-1,4-linked D-xylose backbone.
Identifier: GO:0045492
Synonyms: xylan anabolism; xylan biosynthesis; xylan formation; xylan synthesis
Parent terms: is a xylan metabolic process; is a cell wall polysaccharide biosynthetic process
Child terms with annotated genes: glucuronoxylan biosynthetic process (12)
Aspect: biological process
Evidence codes: IBA biological aspect of ancestor; IDA direct assay; IEA electronic annotation; IGI genetic interaction; IMP mutant phenotype; TAS traceable author statement

Genes annotated directly (30):
- AT3G03210 (Pmr5/Cas1p GDSL/SGNH-like acyl-esterase family protein): acts upstream of or within, IMP PMID:25681330 | involved in, IBA; IEA
- TBL32 (TRICHOME BIREFRINGENCE-LIKE 32): acts upstream of or within, IMP PMID:26745802
- TBL35 (TRICHOME BIREFRINGENCE-LIKE 35): acts upstream of or within, IMP PMID:26795157
- IRX15 (IRREGULAR XYLEM protein (DUF579)): acts upstream of or within, IMP PMID:21251108 | involved in, IEA; IBA
- TBL3 (trichome birefringence-like protein (DUF828)): acts upstream of or within, IMP PMID:26556650
- UXS3 (UDP-glucuronic acid decarboxylase 3): acts upstream of or within, IGI with UXS6, UXS5 PMID:27179920
- RWA3 (O-acetyltransferase family protein): acts upstream of or within, IGI with RWA4, RWA3, RWA2, RWA1 PMID:21673009 | involved in, IMP PMID:21673009; IBA; IEA
- IRX15-L (IRREGULAR XYLEM protein (DUF579)): acts upstream of or within, IMP PMID:21251108 | involved in, IEA; IBA
- GAUT12 (galacturonosyltransferase 12): acts upstream of or within, TAS PMID:17237350
- RWA4 (O-acetyltransferase family protein): acts upstream of or within, IGI with RWA4, RWA3, RWA2, RWA1 PMID:21673009 | involved in, IMP PMID:21673009; IBA; IEA
- TBL14 (TRICHOME BIREFRINGENCE-LIKE 14): involved in, IBA; IEA
- RWA1 (O-acetyltransferase family protein): acts upstream of or within, IGI with RWA4, RWA3, RWA2, RWA1 PMID:21673009 | involved in, IMP PMID:21673009; IBA; IEA
- AT1G68470 (Exostosin family protein): involved in, IDA PMID:39001592; IMP PMID:39145524
- TBL33 (TRICHOME BIREFRINGENCE-LIKE 33): acts upstream of or within, IMP PMID:26745802
- IRX14 (Nucleotide-diphospho-sugar transferases superfamily protein): acts upstream of or within, IMP PMID:26043357
- PGSIP1 (plant glycogenin-like starch initiation protein 1): acts upstream of or within, IDA PMID:22537759; IGI with PGSIP2, PGSIP3 PMID:22537759 | involved in, IBA
- UXS5 (UDP-XYL synthase 5): acts upstream of or within, IGI with UXS6, UXS3 PMID:27179920
- GUT1 (Exostosin family protein): acts upstream of or within, IDA PMID:25141999; IMP PMID:26043357
- TBL16 (TRICHOME BIREFRINGENCE-LIKE 16): involved in, IEA
- TBL34 (TRICHOME BIREFRINGENCE-LIKE 34): acts upstream of or within, IMP PMID:26795157
- PGSIP5 (plant glycogenin-like starch initiation protein 5): involved in, IBA
- PGSIP3 (plant glycogenin-like starch initiation protein 3): acts upstream of or within, IDA PMID:22537759; IGI with PGSIP2, PGSIP1 PMID:22537759 | involved in, IBA
- PGSIP4 (plant glycogenin-like starch initiation protein 4): involved in, IBA
- PGSIP2 (plant glycogenin-like starch initiation protein 2): acts upstream of or within, IDA PMID:22537759; IGI with PGSIP1, PGSIP3 PMID:22537759; IMP PMID:26043357 | involved in, IBA
- RWA2 (O-acetyltransferase family protein): acts upstream of or within, IGI with RWA4, RWA3, RWA2, RWA1 PMID:21673009 | involved in, IMP PMID:21673009; IBA; IEA
- TBL31 (trichome birefringence-like protein (DUF828)): acts upstream of or within, IMP PMID:26556650
- TBL15 (TRICHOME BIREFRINGENCE-LIKE 15): involved in, IBA; IEA
- IRX9 (Nucleotide-diphospho-sugar transferases superfamily protein): acts upstream of or within, IMP PMID:16844780 | involved in, IEA
- ESK1 (trichome birefringence-like protein (DUF828)): acts upstream of or within, IDA PMID:25141999
- IRX9-L (Nucleotide-diphospho-sugar transferases superfamily protein): acts upstream of or within, IMP PMID:26043357

Genes annotated directly: involved in, IEA; IBA (8):
- AT1G27930 (glucuronoxylan 4-O-methyltransferase-like protein (DUF579))
- AT1G67330 (glucuronoxylan 4-O-methyltransferase-like protein (DUF579))
- AT1G71690 (glucuronoxylan 4-O-methyltransferase-like protein (DUF579))
- AT2G15440 (polysaccharide biosynthesis protein (DUF579))
- AT4G24910 (glucuronoxylan 4-O-methyltransferase-like protein (DUF579))
- GXM2 (glucuronoxylan 4-O-methyltransferase-like protein (DUF579))
- GXM3 (glucuronoxylan 4-O-methyltransferase-like protein (DUF579))
- GXMT1 (glucuronoxylan 4-O-methyltransferase-like protein (DUF579))

Further genes annotated to more specific terms (5):
- GUT2 (Exostosin family protein)
- FRA8 (Exostosin family protein)
- PARVUS (Nucleotide-diphospho-sugar transferases superfamily protein)
- F8H (glucuronoxylan glucuronosyltransferase, putative)
- IRX14-L (Nucleotide-diphospho-sugar transferases superfamily protein)
